Disease: occupational asthma
Species: Homo sapiens
Database: Alliance of Genome Resources disease annotations
Description: An environmental induced asthma that is characterized by a variable airflow limitation due to exposure to inhaled irritants in the workplace.
Identifier: DOID:0080820
Synonyms: occupational asthmas
Parent terms: is a environmentally induced asthma; is a Occupational Diseases
Evidence codes: IAGP association of genotype and phenotype; IEP expression pattern

Associated genes (6):
- HLA-B (major histocompatibility complex, class I, B): implicated, IAGP PMID:24709764
- HLA-DOA (major histocompatibility complex, class II, DO alpha): implicated, IAGP PMID:24709764
- CTNNA3 (catenin alpha 3): implicated, IAGP PMID:22977168; IAGP PMID:19187332
- HLA-DPB1 (major histocompatibility complex, class II, DP beta 1): implicated, IAGP PMID:24709764
- HLA-E (major histocompatibility complex, class I, E): implicated, IAGP PMID:24709764
- GC (GC vitamin D binding protein): marker, IEP PMID:22314196
